Organism: Mus musculus
Source: MSigDB 2026.2.Mm, GO biological process

Members (44):
N4bp2l2, Mettl3, Terc, Sfrp1, Mllt3, Meox1, Kat5, Fbxo21, Cdk6, Setd1a, Mir181c, Fancb, Tmsb4x, Prkdc, Hspa9, Mir99a, Ythdf2, Mir126a, Mirlet7e, Xrcc5, Hoxb4, Mir155, Tcf15, Ext1, Abcg2,
Foxc1, Ercc2, Trp53, Mir125b-1, Mir125b-2, Chd2, Mir130a, Sp7, Eif2ak2, Pus7, Srf, Mir542, Lmbr1l, Ap2a2, Mir193b, Nfe2l2, Tal1, Batf, Ufl1

Gene list: GOBP_HEMATOPOIETIC_STEM_CELL_DIFFERENTIATION
hematopoietic stem cell differentiation
Exact source: GO:0060218
